GOMF_FERROUS_IRON_BINDING
Mus musculus, MSigDB 2026.2.Mm, GO molecular function

ferrous iron binding

Exact source: GO:0008198

Members (29):
- Fxn (frataxin)
- Tet2 (tet methylcytosine dioxygenase 2)
- Trf (transferrin)
- Dnajc24 (DnaJ heat shock protein family (Hsp40) member C24)
- Acp5 (acid phosphatase 5, tartrate resistant)
- Cdo1 (cysteine dioxygenase 1, cytosolic)
- Phyh (phytanoyl-CoA hydroxylase)
- Fthl17b (ferritin, heavy polypeptide-like 17, member B)
- Urod (uroporphyrinogen decarboxylase)
- Th (tyrosine hydroxylase)
- Iscu (iron-sulfur cluster assembly enzyme)
- Hif1an (hypoxia-inducible factor 1, alpha subunit inhibitor)
- Haao (3-hydroxyanthranilate 3,4-dioxygenase)
- Snca (synuclein, alpha)
- Ftl1 (ferritin light polypeptide 1)
- Egln3 (egl-9 family hypoxia-inducible factor 3)
- Nt5e (5' nucleotidase, ecto)
- Ftmt (ferritin mitochondrial)
- Fth1 (ferritin heavy polypeptide 1)
- Plod1 (procollagen-lysine, 2-oxoglutarate 5-dioxygenase 1)
- Alkbh2 (alkB homolog 2, alpha-ketoglutarate-dependent dioxygenase)
- Alkbh3 (alkB homolog 3, alpha-ketoglutarate-dependent dioxygenase)
- Fto (FTO alpha-ketoglutarate dependent dioxygenase)
- Egln1 (egl-9 family hypoxia-inducible factor 1)
- Egln2 (egl-9 family hypoxia-inducible factor 2)
- Fthl17c (ferritin, heavy polypeptide-like 17, member C)
- Alkbh1 (alkB homolog 1, histone H2A dioxygenase)
- Fthl17e (ferritin, heavy polypeptide-like 17, member E)
- Dph3 (diphthamine biosynthesis 3)
